Organism: Homo sapiens
Source: Human Phenotype Ontology gene annotations

Genes with this phenotype in their diseases (1):
- AFG2A (AAA ATPase AFG2A): Microcephaly-intellectual disability-sensorineural hearing loss-epilepsy-abnormal muscle tone syndrome (ORPHA:457351, very rare)

Phenotype: Sacral hypertrichosis
Excessive, increased hair growth located in the sacral region.
Identifier: HP:0004532
Parent terms: is a Hypertrichosis
